Disease: oculocutaneous albinism type IV
Species: Xenopus laevis
Database: Alliance of Genome Resources disease annotations
Description: An oculocutaneous albinism that has material basis in an autosomal recessive mutation of the SLC45A2 gene on chromosome 5p13.2.
Identifier: DOID:0070098
Synonyms: OCA4; oculocutaneous albinism type 4
Parent terms: is a Nonsyndromic Oculocutaneous Albinism
Evidence codes: IEA electronic annotation

Associated genes (1):
- slc45a2.L (solute carrier family 45 member 2 L homeolog): implicated via orthology, IEA based on SLC45A2 (Hsa)
